GOMF_FOLIC_ACID_BINDING
Homo sapiens, MSigDB 2026.2.Hs, GO molecular function

folic acid binding

Exact source: GO:0005542

Members (11):
- DHFR (dihydrofolate reductase)
- MTHFS (methenyltetrahydrofolate synthetase)
- FOLR2 (folate receptor beta)
- TYMS (thymidylate synthetase)
- FTCDNL1 (formiminotransferase cyclodeaminase N-terminal like)
- DHFRP1 (dihydrofolate reductase pseudogene 1)
- UROS (uroporphyrinogen III synthase)
- SLC19A1 (solute carrier family 19 member 1)
- FOLR3 (folate receptor gamma)
- FOLR1 (folate receptor alpha)
- FTCD (formimidoyltransferase cyclodeaminase)
